Organism: Mus musculus
Source: Alliance of Genome Resources disease annotations
Evidence codes: IEA electronic annotation

Associated genes (2):
- Satb2 (special AT-rich sequence binding protein 2): implicated via orthology, IEA based on SATB2 (Hsa), dve (Dme)
- Satb1 (special AT-rich sequence binding protein 1): implicated via orthology, IEA based on dve (Dme)

Disease: SATB2-associated syndrome
A syndrome that has material basis in genetic changes that affect the SATB2 gene and that is characterized by mild to severe intellectual disability, a delayed or absent ability to speak, severe speech anomalies, abnormalities of the palate, teeth anomalies, behavioral issues with or without bone or brain anomalies, and onset before age 2.
Identifier: DOID:0060428
Synonyms: 2q32-q33 microdeletion syndrome; 2q32q33 microdeletion syndrome; chromosome 2q32-q33 deletion syndrome; Glass; Glass Syndrome; monosomy 2q32
Parent terms: is a chromosomal deletion syndrome; is a intellectual disability; is a Multiple Abnormalities
